Compound: PD218178
Species: Homo sapiens
Database: Probes & Drugs

Targets (4):
- ADRA2B (adrenoceptor alpha 2B): biochemical pActivity 6.1
- ADRA2C (adrenoceptor alpha 2C): biochemical pActivity 6.1
- ADRA1A (adrenoceptor alpha 1A): biochemical pActivity 5.7
- ADRA2A (adrenoceptor alpha 2A): biochemical pActivity 6.1
